Organism: Saccharomyces cerevisiae S288C
Source: Alliance of Genome Resources disease annotations
Evidence codes: IEA electronic annotation

Associated genes (1):
- RPC31 (DNA-directed RNA polymerase III subunit C31): implicated via orthology, IEA based on POLR3GL (Hsa)

Further genes annotated to more specific terms (1):
- RPO31 (DNA-directed RNA polymerase III core subunit RPO31)

Disease: anodontia
A tooth disease that is characterized by complete absence of permanent teeth.
Identifier: DOID:13714
Synonyms: complete absence of teeth; developmental absence of tooth; selective tooth agenesis with or without orofacial cleft; total anodontia of permanent and deciduous teeth
Parent terms: is a tooth agenesis
Child terms with annotated genes: hypomyelinating leukodystrophy 7 (1)
